Phenotype: double-strand break repair via alternative nonhomologous end joining
Species: Danio rerio
Database: ZFIN single-gene phenotypes, by affected structure or process
Description: An instance of double-strand break repair via nonhomologous end joining that is independent of factors important for V(D)J recombination (as opposed to classical nonhomologous end joining). It often results in a deletion with microhomology (i.e. 5-25bp homology) at the repair junction. Among different subclasses of nonhomologous end joining (NHEJ), alternative NHEJ appears to play a significant role in the etiology of mutations that arise during cancer development and treatment.
Identifier: GO:0097681
Synonyms: double-strand break repair via microhomology-mediated end joining
Parent terms: is a double-strand break repair via nonhomologous end joining
Aspect: biological process

Genes whose perturbation gives this phenotype (2):
- lig4 (DNA ligase 4): (increased process quality) AB + MO1-lig4 ZDB-PUB-150901-15
- lig3 (DNA ligase 3): (decreased process quality) AB + MO1-lig3 ZDB-PUB-150901-15
